# VATALANIB

Organism: Homo sapiens
Source: Probes & Drugs

Targets (20):
- CDK19 (cyclin dependent kinase 19): biochemical pActivity 5.82
- CDK8 (cyclin dependent kinase 8): biochemical pActivity 5.35
- CIT (citron rho-interacting serine/threonine kinase): biochemical pActivity 5.06
- CSF1R (colony stimulating factor 1 receptor): biochemical pActivity 6.68
- DDR1 (discoidin domain receptor tyrosine kinase 1): biochemical pActivity 6.57
- EGFR (epidermal growth factor receptor): inhibitor; biochemical pActivity 6.34
- FLT1 (fms related receptor tyrosine kinase 1): inhibitor; biochemical pActivity 6.85
- FLT4 (fms related receptor tyrosine kinase 4): inhibitor; biochemical pActivity 6.71
- FRK (fyn related Src family tyrosine kinase): biochemical pActivity 5.75
- HLA-A (major histocompatibility complex, class I, A): biochemical pActivity 4.67
- KDR (kinase insert domain receptor): inhibitor; biochemical pActivity 7.44; cellular pActivity 7.72
- KIT (KIT proto-oncogene, receptor tyrosine kinase): inhibitor; biochemical pActivity 6.96; cellular pActivity 5.01; drug target
- MAP3K19 (mitogen-activated protein kinase kinase kinase 19): biochemical pActivity 5.72
- MAP3K20 (mitogen-activated protein kinase kinase kinase 20): biochemical pActivity 5.36
- PDGFRA (platelet derived growth factor receptor alpha): biochemical pActivity 7.02
- PDGFRB (platelet derived growth factor receptor beta): inhibitor; biochemical pActivity 6.22
- PTK6 (protein tyrosine kinase 6): biochemical pActivity 5.62
- RET (ret proto-oncogene): biochemical pActivity 5.12
- RPS6KB1 (ribosomal protein S6 kinase B1): biochemical pActivity 5.5
- STK3 (serine/threonine kinase 3): biochemical pActivity 5.2
